Organism: Homo sapiens
Source: Enrichr library Enrichr Users Contributed Lists 2020
Set type: gene lists contributed by users
Resource: https://maayanlab.cloud/Enrichr

Genes (746):
ABRACL ACSL1 ACSL5 ACTA1 ADAM32 ADAMTS14 ADAMTS15 ADAMTSL4 ADH4 ADRA2A AEN AFF2 AFF3 AFP AGAP2 AGTR1 AHI1 AIF1 AKR1D1 ALPK3 ALPL AMACR AMBP AMHR2 AMIGO2
ANGPT2 ANKRD22 ANKRD29 ANXA3 APLF AQP4 AQP5 ARAP2 ARHGAP24 ARHGAP26 ARHGAP9 ARHGEF38 ARL9 ARMC3 ASIC2 ATF7IP2 ATP13A4 ATP1A3 ATP2C2 ATP8B1 ATP8B4 AVPR1A B3GALT1 B3GNT5 B3GNT6
B4GALNT1 B4GALT6 BAAT BAG2 BASP1 BATF3 BBC3 BCAS1 BCL11A BEND6 BMP3 BNC1 BRSK2 BTNL9 C1QL2 C1QTNF3 C5 C9 CABP7 CACHD1 CACNA1E CACNB4 CACNG4 CACNG6 CACNG8
CALB1 CAMK2B CAPN6 CAPS2 CAST CBLC CCDC154 CCDC160 CCDC175 CCDC39 CCDC73 CD300A CD302 CD33 CD36 CD47 CD83 CDC20B CDH13 CDH18 CDH2 CDH26 CDK5R1 CDKL2 CDKL5
CDRT4 CDX2 CERKL CFC1 CFC1B CHAC1 CHRDL1 CHRDL2 CHRNB2 CHST9 CKMT2 CMAHP CNIH2 CNKSR2 CNTF CNTN2 COL12A1 COL19A1 COL25A1 CP CPA6 CPM CR1 CR1L CR2
CRABP1 CREB3L3 CRY1 CSF1R CSF2RB CSF3R CSPP1 CTAGE1 CTAGE15 CTAGE4 CTAGE6 CTAGE8 CTAGE9 CTNND2 CUX2 CXCL5 CXCL6 CYP27B1 CYP2C18 CYP2C19 CYP2C9 CYTL1 DAB1 DACH1 DACH2
DCDC2 DCN DDC DGKH DHCR24 DHRS3 DIO1 DIRAS2 DKK1 DLGAP1 DLGAP2 DMD DMRT2 DNAH7 DNAJB7 DNASE1L3 DNM3 DOCK10 DOCK11 DPEP1 DPY19L2 DPY19L2P1 DPY19L2P2 DPYD DPYSL4
DRAM1 DRC1 DRD1 DSP DUOX2 DUSP4 DUSP9 ECT2L EFCC1 EIF3C EIF3CL EIF4E3 ELAVL3 EML5 EOMES EPHA6 EPHA7 EPO EREG ERLN ESYT3 F2 FABP5 FABP5P3 FAM110C
FAM162B FAM163A FAM184B FAM3B FAM81B FAM90A1 FAM90A10 FAM90A12 FAM90A13 FAM90A14 FAM90A15 FAM90A16 FAM90A17 FAM90A18 FAM90A19 FAM90A20 FAM90A22 FAM90A23 FAM90A24 FAM90A26 FAM90A27P FAM90A2P FAM90A5 FAM90A7 FAM90A8
FAM90A9 FAP FAS FBLL1 FGA FGB FGD3 FGD6 FGFR4 FGG FHOD3 FILIP1L FOSL2 FOXA1 FOXA2 FOXD1 FOXD2 FOXF2 FOXJ1 FOXN4 FOXO3 FOXP1 FREM1 FRK FRMPD2
FRMPD2B FSTL5 GABRA1 GABRA2 GABRA4 GABRB1 GABRP GADL1 GAL3ST1 GALNT16 GALR2 GATA4 GATA6 GCNT1 GDF15 GFI1B GIPC2 GLDC GLIS3 GLP1R GNAO1 GNG4 GOLIM4 GPBAR1 GPD1
GPLD1 GPR160 GPR176 GPR39 GPRC5C GPRIN3 GRB14 GRB7 GRIA4 GRIN2A GRIP2 GRM1 GRM8 GTF2A1L GUCY1A2 HABP2 HCN4 HDC HECW1 HES6 HES7 HHIP HIVEP2 HIVEP3 HKDC1
HMGCS2 HNF1A HNF1B HNF4A HNF4G HORMAD2 HOTAIRM1 HOXA1 HOXA2 HOXA3 HOXB2 HOXB3 HOXB4 HOXC4 HOXC5 HP HPR HRH2 HS3ST1 HS6ST3 HSD11B2 HSPA12A HSPB7 HTR2C HTR6
IFT57 IGF2 IGF2-AS IGFBP5 IGSF5 IHH IKZF1 IL7 INHBE IRF5 IRGM IRX3 ISX ITGA11 ITGAL ITGB8 ITIH2 ITM2C ITPR3 JPH1 JUN KANK4 KBTBD3 KCNB1 KCND3
KCNG1 KCNH7 KCNIP1 KCNJ16 KCNJ3 KCNK2 KCNN1 KCNQ2 KCTD14 KCTD16 KCTD8 KIAA0408 KISS1R KLF3 KLHDC7A KRT4 KRT7 KRT79 L1TD1 LAMB3 LAPTM5 LARP4B LEKR1 LIF LIMD2
LINC00261 LIPI LMO7 LMX1B LONRF2 LRAT LRIG1 LRIT3 LRP2 LRRC4 LRRN3 LRRN4 LRRTM1 LUZP2 LY6H LYZ MAMLD1 MAP6 MARCKS MAT1A MCTP1 MDM2 MECOM MET MEX3B
MFSD2A MGARP MIA2 MICAL2 MICOS10-NBL1 MIR17HG MITF MKRN3 MMP1 MMP10 MMRN1 MN1 MNX1 MOBP MRS2 MT1X MT2A MTHFD2L MTTP MTUS1 MX1 MX2 MYBL1 MYO1G MYOCD
MYRF NBL1 NCAM1 NEGR1 NEK5 NFE2L2 NHS NIPAL2 NKD2 NKX2-1 NLGN3 NMRK2 NOX1 NPAS3 NPC1L1 NPFFR2 NPPB NPY5R NR1I2 NR2F1 NR4A2 NR5A2 NRG1 NRG2 NRG3
NT5C1B NT5C1B-RDH14 NTN1 NTNG1 NXPH2 ODAM OLFM3 OLFML1 ONECUT1 ONECUT2 OPRK1 ORM1 ORM2 OSR1 OSR2 OXTR PABPC1 PABPC3 PARD3B PAX3 PCDH15 PCDH17 PCP4 PCSK1 PCSK1N
PCSK9 PCYT1B PCYT2 PDE11A PDE7B PDGFRA PDX1 PDZD4 PDZRN4 PFKFB2 PGA3 PGA4 PGA5 PGBD5 PHACTR2 PHLDA1 PHLDB2 PIK3AP1 PIK3R3 PIK3R5 PIWIL4 PKD1L2 PKHD1 PLA1A PLA2G3
PLCB1 PLCL1 PLEK PLEKHA5 PLEKHA6 PLEKHH2 PLG PLSCR5 PLXDC1 PMAIP1 PMCH PMCHL1 PMCHL2 PMEPA1 POLR3G POMC POU3F1 POU3F2 PPEF1 PPFIA2 PPFIBP2 PPIC PPM1J PPP4R4 PRG2
PRKCG PROM1 PRR15 PRR15L PRSS1 PRSS2 PRSS3 PRSS3P2 PSMB8 PTGDR PTGER4 PTH2R PTPRC PTPRN2 PTPRT PTX3 RAB33A RAB37 RAB39A RAMP1 RAPSN RARB RASL11A RASL11B RASSF10
RASSF9 RBM44 RDH10 RELB RFX6 RGMA RGN RGS4 RHBDL3 RNF128 ROBO1 ROBO2 RP1 RPS27L RRBP1 RSPH1 RTEL1 RUNX1T1 S100A10 SAMD4A SAR1B SARM1 SCLY SCN3A SCN4B
SCUBE1 SEC11C SEC14L5 SEMA3C SERINC5 SERPINA1 SERPINA10 SERPINA11 SERPINA5 SERPIND1 SESN1 SFMBT1 SFRP5 SGCZ SGK1 SH3RF2 SHANK1 SHBG SHH SHISA6 SIGLEC6 SIM1 SKAP2 SLA SLC10A4
SLC10A5 SLC1A6 SLC22A3 SLC24A3 SLC27A2 SLC30A10 SLC30A3 SLC35F4 SLC37A1 SLC37A4 SLC38A11 SLC43A1 SLC4A4 SLC4A7 SLC4A8 SLC7A10 SLC9A5 SLCO5A1 SLFN12 SLFN12L SLITRK2 SMCO2 SMOC2 SNTB1 SOCS1
SORBS1 SORBS2 SOWAHC SOX17 SOX2 SOX21 SOX4 SOX5 SP5 SP8 SPAG6 SPATA13 SPATA25 SPDEF SPINK1 SPOCK3 SPON1 SPON2 SPTBN5 SPTSSB SRGN SRY SSUH2 ST6GAL1 ST8SIA3
STAMBPL1 STC2 STEAP3 STMN2 SULT1E1 SULT2B1 SYNGR4 SYP SYT11 SYTL4 TACR1 TAGLN3 TANC1 TBX22 TENM2 TERT TEX19 TFAP2B TFAP2C TFEC TFF3 THBS2 THEM5 THSD7B TICAM2
TIMP3 TLE1 TLR2 TMC5 TMEM114 TMEM117 TMEM151B TMEM154 TMEM196 TMEM47 TMEM51 TMEM65 TMPO TMPRSS2 TMPRSS3 TMPRSS4 TNFAIP2 TNFRSF10A TNFRSF10B TNFRSF10C TNFRSF10D TNS3 TOP2B TP53TG5 TRPM5
TSHZ1 TSHZ2 TSPAN11 TTC6 TTLL2 TTPA TTR TUBB1 TWIST1 UBALD1 UGT2A3 UGT2B10 UGT2B11 UGT2B15 UGT2B17 UGT2B28 UGT2B4 UGT2B7 UNC13B UNC5A USH2A USP44 VAV3 VIL1 VIT
VRTN VSTM2L VTN VWA5B2 VWA7 VWCE WIF1 WNK2 WNT11 WNT8B ZBTB16 ZBTB7C ZCCHC12 ZCCHC18 ZDHHC14 ZEB1-AS1 ZFP36L2 ZNF488 ZNF503 ZNF536 ZNF703

Gene list: hESC differentiated to posterior foregut, dataset: cdfc887d765d0b8ab603d90b67531498
